Set: Locked-in syndrome
Species: Homo sapiens
Database: Enrichr library Rare Diseases GeneRIF Gene Lists
Set type: genes associated with a disease
Resource: https://www.ncbi.nlm.nih.gov/gene/about-generif

Genes (56):
- ARG1 (arginase 1)
- FUS (FUS DNA/RNA binding protein)
- HBA1 (hemoglobin subunit alpha 1)
- IL4 (interleukin 4)
- SLC35A3 (solute carrier family 35 member A3)
- TLR4 (toll like receptor 4)
- UBE3A (ubiquitin protein ligase E3A)
- ARFGEF2 (ARF guanine nucleotide exchange factor 2)
- WARS2 (tryptophanyl tRNA synthetase 2, mitochondrial)
- TUBB4A (tubulin beta 4A class IVa)
- ARL6 (ARF like GTPase 6)
- CSF3 (colony stimulating factor 3)
- SPTAN1 (spectrin alpha, non-erythrocytic 1)
- CDKL5 (cyclin dependent kinase like 5)
- SYTL5 (synaptotagmin like 5)
- UNC13D (unc-13 homolog D)
- LDLR (low density lipoprotein receptor)
- IL6 (interleukin 6)
- PCSK9 (proprotein convertase subtilisin/kexin type 9)
- SCARB2 (scavenger receptor class B member 2)
- MYH1 (myosin heavy chain 1)
- MPV17 (mitochondrial inner membrane protein MPV17)
- ECHS1 (enoyl-CoA hydratase, short chain 1)
- PROC (protein C, inactivator of coagulation factors Va and VIIIa)
- ATP1A3 (ATPase Na+/K+ transporting subunit alpha 3)
- PDHA1 (pyruvate dehydrogenase E1 subunit alpha 1)
- SLC39A8 (solute carrier family 39 member 8)
- TFPI (tissue factor pathway inhibitor)
- SCNN1G (sodium channel epithelial 1 subunit gamma)
- MMP8 (matrix metallopeptidase 8)
- PDCD1 (programmed cell death 1)
- RAB27A (RAB27A, member RAS oncogene family)
- AP4M1 (adaptor related protein complex 4 subunit mu 1)
- TNFRSF10B (TNF receptor superfamily member 10b)
- POLR1C (RNA polymerase I and III subunit C)
- PROS1 (protein S)
- TBCD (tubulin folding cofactor D)
- GJA1 (gap junction protein alpha 1)
- SEPSECS (Sep (O-phosphoserine) tRNA:Sec (selenocysteine) tRNA synthase)
- AIMP2 (aminoacyl tRNA synthetase complex interacting multifunctional protein 2)
- KCNQ2 (potassium voltage-gated channel subfamily Q member 2)
- ALDH3A2 (aldehyde dehydrogenase 3 family member A2)
- ELOVL4 (ELOVL fatty acid elongase 4)
- AP4B1 (adaptor related protein complex 4 subunit beta 1)
- APC (APC regulator of Wnt signaling pathway)
- APOE (apolipoprotein E)
- KANK1 (KN motif and ankyrin repeat domains 1)
- TARDBP (TAR DNA binding protein)
- PSEN1 (presenilin 1)
- COL4A1 (collagen type IV alpha 1 chain)
- CTLA4 (cytotoxic T-lymphocyte associated protein 4)
- MBL2 (mannose binding lectin 2)
- SCN4A (sodium voltage-gated channel alpha subunit 4)
- PLP1 (proteolipid protein 1)
- MIR26A1 (microRNA 26a-1)
- TNF (tumor necrosis factor)
